Organism: Xenopus laevis
Source: Alliance of Genome Resources disease annotations
Evidence codes: IEA electronic annotation

Associated genes (2):
- kif11.L (kinesin family member 11 L homeolog): implicated via orthology, IEA based on KIF11 (Hsa)
- kif11.S (kinesin family member 11 S homeolog): implicated via orthology, IEA based on KIF11 (Hsa)

Disease: microcephaly with or without chorioretinopathy, lymphedema, or mental retardation
A syndrome characterized by variable expression of microcephaly, ocular disorders including chorioretinopathy, congenital lymphedema of the lower limbs, and mild to moderate intellectual disability.
Identifier: DOID:0060349
Synonyms: CDMMR syndrome; chorioretinal dysplasia-microcephaly-mental retardation syndrome; KIF11-RELATED CONDITION; KIF11-RELATED DISORDERS; lymphedema and retinal folds with ficrocephaly and microphthalmos; lymphedema and retinal folds with microcephaly and microphthalmos
Parent terms: is a autosomal dominant disease; is a intellectual disability; is a microcephaly; is a syndrome; is a lymphedema; is a Facies; is a Retinal Dysplasia
